Transcription factor: ZNF93 (zinc finger protein 93)
Species: Homo sapiens
Database: DoRothEA, low-confidence levels D and E
Confidence scale: A (highest, curated) to E (lowest, predicted from motifs or co-expression)

Confidence E, negative mode of regulation (58):
MAD2L1, RNF2, GINS1, ZNF254, CDK1, ZNF90, GGA2, MCM10, HAUS1, KNL1, FOXM1, KIF15, EFCAB11, MMS22L, SASS6, MCUB, PARPBP, ARHGAP11A, FBXO5, ZNF486, C4orf46, SPAST, DTL, HELLS, ANAPC1,
ESCO2, KNTC1, ZNF253, CKAP2, TRERF1, ZNF92, ZNF430, FANCI, VRK2, ECT2, ARHGAP11B, HAUS6, MKRN1, HNRNPD, FZD3, POLQ, MTBP, LCORL, RFC5, TXNL1, ZNF43, BARD1, RBL1, ATAD5, KRABD5,
FNBP1L, CENPK, TBC1D31, QSER1, CDC45, CLSPN, PRKCB, ZRANB3
